Phenotype: Popliteal synovial cyst
Species: Homo sapiens
Database: Human Phenotype Ontology gene annotations
Description: A fluid-filled mass that is a distention of a preexisting bursa in the popliteal fossa, most commonly the gastrocnemio-semimembranosus bursa. This bursa is unique in that it communicates with the knee joint, unlike other periarticular bursae, via an opening in the joint capsule posterior to the medial femoral condyle.
Identifier: HP:0032072
Synonyms: Baker's cyst
Parent terms: is a Abnormal knee morphology

Genes with this phenotype in their diseases (1):
- HYAL1 (hyaluronidase 1): mucopolysaccharidosis type 9 (OMIM:601492, 1/1)
